# congenital anomalies of the kidney and urinary tract 2

Organism: Homo sapiens
Source: Alliance of Genome Resources disease annotations
Evidence codes: IAGP association of genotype and phenotype; IEP expression pattern

A congenital anomalies of the kidney and urinary tract that has material basis in heterozygous mutation in the TBX18 gene on chromosome 6q14.

Associated genes (4):
- MMP9 (matrix metallopeptidase 9): marker, IEP PMID:27448803
- TBX18 (T-box transcription factor 18): implicated, IAGP
- BMP4 (bone morphogenetic protein 4): implicated, IAGP PMID:21927809
- TIMP1 (TIMP metallopeptidase inhibitor 1): marker, IEP PMID:27448803

Identifier: DOID:0080207
Synonyms: CAKUT2; congenital anomalies of kidney and urinary tract 2; Hydronephrosis Due To Pujo; MCRD; Multicystic Renal Dysplasia, Bilateral; pelvi-ureteric junction obstruction
Parent terms: is a congenital anomalies of the kidney and urinary tract; is a ureteropelvic junction obstruction; is a hydronephrosis; is a ureteral obstruction; is a Multicystic Dysplastic Kidney
